DISEASE PROGRESSION IN AGE-RELATED MACULAR DEGENERATION (ADJUSTED FOR BASELINE)
Homo sapiens, Enrichr library GWAS Catalog 2025

Set type: genes mapped to variants associated with a trait
Resource: https://www.ebi.ac.uk/gwas

Genes (36):
UGT2B7, PHACTR3, KLF6, KCNJ3, CCSER2, CST5, TECRL, TMEM268, HORMAD2, ATP23, LIF, PDHA2, CELSR1, SOAT2, ADCY5, SLC29A3, POC5, METTL4, UGT2B11, TRIM29, KRAS, EIF3A, TRIM24, BAZ1A, LMNTD1,
TRIB2, CDH6, CDH23, HERC1, FAM110B, IGFBP6, MRPL14, SV2C, NUPR2, ATF7IP2, TLE4
